cloaca
Danio rerio, Alliance of Genome Resources curated wild-type expression

Part of the gut where the pronephric tubules come together with the caudal end of the intestine attaching at 4dpf.  The oviduct or sperm duct connect later.

Identifier: ZFA:0005781
Parent terms: is a anatomical entity; is a multi-tissue structure; part of gut
Child terms with annotated genes: vent (19); cloacal chamber (53); cloacal epithelium (2)
Aspect: zebrafish anatomy

Genes expressed here (98):
- carmil1 (capping protein regulator and myosin 1 linker 1): (Pharyngula:Prim-15, RNA in situ) PMID:26426389; (Larval:Protruding-mouth, RNA in situ) PMID:26426389
- stap2b (signal transducing adaptor family member 2b): (Hatching:Long-pec, RNA in situ); (Pharyngula:Prim-25, RNA in situ); 2 more
- dnase1l4.1 (deoxyribonuclease 1 like 4, tandem duplicate 1): (Pharyngula:Prim-25, RNA in situ); (Pharyngula:Prim-15, RNA in situ)
- prdm1a (PR domain containing 1a, with ZNF domain): (Larval:Protruding-mouth, RNA in situ) PMID:15623803; (Larval:Protruding-mouth, RNA in situ) PMID:19123126; 3 more
- ivd (isovaleryl-CoA dehydrogenase): (Hatching:Long-pec, RNA in situ); (Pharyngula:High-pec, RNA in situ)
- gpa33a (glycoprotein A33 (transmembrane), paralog a): (Pharyngula:Prim-25, RNA in situ); (Pharyngula:Prim-15, RNA in situ)
- capns1a (calpain, small subunit 1 a): (Pharyngula:High-pec, RNA in situ); (Pharyngula:Prim-25, RNA in situ); 2 more
- dpm3 (dolichyl-phosphate mannosyltransferase subunit 3, regulatory): (Pharyngula:Prim-5, RNA in situ) PMID:27291147
- zgc:92380 (zgc:92380): (Pharyngula:High-pec, RNA in situ); (Hatching:Long-pec, RNA in situ); 2 more
- si:dkey-172h23.2 (si:dkey-172h23.2): (Hatching:Long-pec, RNA in situ); (Pharyngula:Prim-25, RNA in situ); 2 more
- hoxc13b (homeobox C13b): (Pharyngula:Prim-5, RNA in situ) PMID:38241378
- slc10a2 (solute carrier family 10 member 2): (Larval:Day 5, RNA in situ)
- oclna (occludin a): (Pharyngula:Prim-15, RNA in situ); (Pharyngula:High-pec, RNA in situ); 3 more
- nccrp1 (P1, F-box associated domain containing): (Hatching:Long-pec, RNA in situ); (Pharyngula:Prim-25, RNA in situ); 2 more
- dpm1 (dolichyl-phosphate mannosyltransferase subunit 1, catalytic): (Pharyngula:Prim-5, RNA in situ) PMID:27291147
- folr (folate receptor): (Larval:Day 4, RNA in situ) PMID:28826993
- serpinb1 (serpin peptidase inhibitor, clade B (ovalbumin), member 1): (Pharyngula:Prim-15, RNA in situ); (Hatching:Long-pec, RNA in situ); 2 more
- shha (sonic hedgehog signaling molecule a): (Larval:Protruding-mouth, RNA in situ) PMID:19123126; (Larval:Day 5, RNA in situ) PMID:19123126
- hoxa13b (homeobox A13b): (Hatching:Long-pec, RNA in situ) PMID:38241378
- foxp1b (forkhead box P1b): (Hatching:Long-pec, RNA in situ) PMID:17876603; (Pharyngula:Prim-25, RNA in situ) PMID:17876603; 2 more
- micall2b (mical-like 2b): (Larval:Protruding-mouth, RNA in situ) PMID:21035094
- cldnf (claudin f): (Pharyngula:Prim-25, RNA in situ); (Pharyngula:Prim-15, RNA in situ)
- hoxc13a (homeobox C13a): (Pharyngula:Prim-5, RNA in situ) PMID:38241378
- aqp3a (aquaporin 3a): (Pharyngula:High-pec, RNA in situ); (Pharyngula:Prim-5, RNA in situ) PMID:26154927; 5 more
- pax2a (paired box 2a): (Pharyngula:Prim-15, RNA in situ); (Pharyngula:Prim-25, RNA in situ); 1 more
- esrp1 (epithelial splicing regulatory protein 1): (Pharyngula:Prim-5, RNA in situ) PMID:29180615
- dpm2 (dolichyl-phosphate mannosyltransferase subunit 2, regulatory): (Pharyngula:Prim-5, RNA in situ) PMID:27291147
- esrp2 (epithelial splicing regulatory protein 2): (Pharyngula:Prim-5, RNA in situ) PMID:29180615
- capns1b (calpain, small subunit 1 b): (Pharyngula:Prim-25, RNA in situ); (Pharyngula:Prim-15, RNA in situ); 2 more
- slc20a1a (solute carrier family 20 member 1a): (Pharyngula:Prim-5, RNA in situ) PMID:32850778
- zbtb7b (zinc finger and BTB domain containing 7B): (Larval:Days 7-13, immunohistochemistry) PMID:33994355
- grnb (granulin b): (Larval:Day 5, RNA in situ) PMID:16277664
- xrcc5 (X-ray repair complementing 5): (Larval:Protruding-mouth, RNA in situ) PMID:15914672
- ahr2 (aryl hydrocarbon receptor 2): (Pharyngula:Prim-25, RNA in situ) PMID:12151636
- sp8a (sp8 transcription factor a): (Pharyngula:Prim-25, RNA in situ); (Pharyngula:Prim-15, RNA in situ)
- robo3 (roundabout, axon guidance receptor, homolog 3 (Drosophila)): (Pharyngula:Prim-15, RNA in situ); (Pharyngula:Prim-25, RNA in situ)
- upk1a (uroplakin 1a): (Larval:Day 4, RNA in situ) PMID:37293698
- bmp4 (bone morphogenetic protein 4): (Larval:Protruding-mouth, RNA in situ) PMID:19123126; (Larval:Day 5, RNA in situ) PMID:19123126; 1 more
- glud1a (glutamate dehydrogenase 1a): (Pharyngula:Prim-15, RNA in situ); (Pharyngula:Prim-25, RNA in situ)
- bambia (BMP and activin membrane bound inhibitor a): (Hatching:Long-pec, RNA in situ); (Pharyngula:High-pec, RNA in situ)
- gstp1.2 (glutathione S-transferase pi 1.2): (Pharyngula:Prim-15, RNA in situ); (Pharyngula:Prim-25, RNA in situ); 2 more
- bdnf (brain derived neurotrophic factor): (Larval:Day 4, RNA in situ) PMID:11600319; (Larval:Day 4, immunohistochemistry) PMID:11600319
- gclc (glutamate-cysteine ligase, catalytic subunit): (Pharyngula:Prim-25, RNA in situ); (Pharyngula:Prim-15, RNA in situ)
- gsna (gelsolin a): (Pharyngula:Prim-15, RNA in situ); (Pharyngula:Prim-25, RNA in situ)
- septin15 (septin 15): (Larval:Protruding-mouth, immunohistochemistry) PMID:24496452
- fosab (Fos proto-oncogene, AP-1 transcription factor subunit b): (Hatching:Long-pec, RNA in situ) PMID:36077499
- isl2a (ISL LIM homeobox 2a): (Hatching:Long-pec, RNA in situ); (Pharyngula:Prim-15, RNA in situ); 2 more
- fabp2 (fatty acid binding protein 2, intestinal): (Larval:Days 7-13, RNA in situ) PMID:26658423; (Larval:Days 14-20, RNA in situ) PMID:26658423
- im:7153388 (im:7153388): (Pharyngula:High-pec, RNA in situ); (Pharyngula:Prim-25, RNA in situ); 2 more
- irg1l (immunoresponsive gene 1, like): (Hatching:Long-pec, RNA in situ) PMID:24852213; (Larval:Day 4, RNA in situ) PMID:24852213
- uacab (uveal autoantigen with coiled-coil domains and ankyrin repeats b): (Pharyngula:Prim-25, RNA in situ); (Pharyngula:Prim-15, RNA in situ); 3 more
- adamts9 (ADAM metallopeptidase with thrombospondin type 1 motif, 9): (Larval:Day 5, RNA in situ) PMID:33290818; (Larval:Day 4, RNA in situ) PMID:33290818; 1 more
- capn2b (calpain 2, (m/II) large subunit b): (Pharyngula:High-pec, RNA in situ); (Pharyngula:Prim-25, RNA in situ); 2 more
- anxa11b (annexin A11b): (Pharyngula:Prim-15, RNA in situ); (Hatching:Long-pec, RNA in situ); 2 more
- klf2a (KLF transcription factor 2a): (Larval:Day 5, RNA in situ) PMID:26506092; (Pharyngula:Prim-5, RNA in situ) PMID:26506092; 5 more
- si:ch211-153b23.5 (si:ch211-153b23.5): (Pharyngula:Prim-15, RNA in situ); (Hatching:Long-pec, RNA in situ); 2 more
- mecom (MDS1 and EVI1 complex locus): (Pharyngula:Prim-5, RNA in situ) PMID:36551976
- acot11a (acyl-CoA thioesterase 11a): (Pharyngula:Prim-25, RNA in situ); (Pharyngula:Prim-15, RNA in situ)
- lrrc17 (leucine rich repeat containing 17): (Hatching:Long-pec, RNA in situ); (Pharyngula:High-pec, RNA in situ); 2 more
- gpc5a (glypican 5a): (Pharyngula:Prim-5, RNA in situ) PMID:24244720
- shroom4 (shroom family member 4): (Hatching:Long-pec, RNA in situ) PMID:36379543
- evx1 (even-skipped homeobox 1): (Pharyngula:Prim-25, RNA in situ); (Hatching:Long-pec, RNA in situ) PMID:32850778; 11 more
- cyp26a1 (cytochrome P450 family 26 subfamily A member 1): (Hatching:Long-pec, RNA in situ); (Pharyngula:High-pec, RNA in situ)
- col4a6 (collagen, type IV, alpha 6): (Larval:Day 5, RNA in situ) PMID:41092388
- mllt3 (MLLT3 super elongation complex subunit): (Larval:Protruding-mouth, RNA in situ) PMID:35429189; (Hatching:Long-pec, RNA in situ) PMID:35429189; 1 more
- msna (moesin a): (Pharyngula:Prim-25, RNA in situ); (Pharyngula:Prim-15, RNA in situ)
- cnfn (cornifelin): (Pharyngula:Prim-15, RNA in situ); (Pharyngula:Prim-25, RNA in situ)
- gon4la (gon-4 like a): (Larval:Day 5, RNA in situ) PMID:41935090
- krt15 (keratin 15): (Larval:Day 5, RNA in situ)
- pdcd6ip (programmed cell death 6 interacting protein): (Hatching:Long-pec, RNA in situ); (Pharyngula:Prim-25, RNA in situ); 2 more
- ezrb (ezrin b): (Pharyngula:Prim-15, RNA in situ); (Pharyngula:Prim-25, RNA in situ)
- ptger4a (prostaglandin E receptor 4 (subtype EP4) a): (Pharyngula:Prim-5, RNA in situ) PMID:27996936
- kita (KIT proto-oncogene, receptor tyrosine kinase a): (Hatching:Long-pec, RNA in situ) PMID:18068699; (Pharyngula:Prim-15, RNA in situ); 1 more
- bnc2 (basonuclin zinc finger protein 2): (Pharyngula:Prim-15, RNA in situ) PMID:31051115
- phf20l1 (PHD finger protein 20 like 1): (Pharyngula:Prim-25, RNA in situ); (Pharyngula:Prim-15, RNA in situ); 2 more
- tagln2 (transgelin 2): (Pharyngula:Prim-15, RNA in situ); (Hatching:Long-pec, RNA in situ); 2 more
- nfkbib (nuclear factor of kappa light polypeptide gene enhancer in B-cells inhibitor, beta): (Pharyngula:Prim-15, RNA in situ); (Pharyngula:Prim-25, RNA in situ)
- hoxa13a (homeobox A13a): (Larval:Protruding-mouth, RNA in situ) PMID:19450512; (Pharyngula:Prim-5, RNA in situ) PMID:38241378; 1 more
- mapk3 (mitogen-activated protein kinase 3): (Hatching:Long-pec, RNA in situ) PMID:16774848
- smad9 (SMAD family member 9): (Pharyngula:Prim-15, RNA in situ); (Pharyngula:Prim-25, RNA in situ)
- itpk1a (inositol-tetrakisphosphate 1-kinase a): (Hatching:Long-pec, RNA in situ); (Pharyngula:High-pec, RNA in situ); 2 more
- grna.2 (granulin a, tandem duplicate 2): (Larval:Day 5, RNA in situ); (Larval:Protruding-mouth, RNA in situ) PMID:16277664
- mmp15b (matrix metallopeptidase 15b): (Larval:Days 7-13, RNA in situ) PMID:22684036; (Hatching:Long-pec, RNA in situ) PMID:22684036; 2 more
- hoxd13a (homeobox D13a): (Pharyngula:Prim-5, RNA in situ) PMID:38241378; (Pharyngula:Prim-5, RNA in situ) PMID:26426389; 6 more
- myca (MYC proto-oncogene, bHLH transcription factor a): (Pharyngula:Prim-5, RNA in situ) PMID:30202007
- cyp1a (cytochrome P450, family 1, subfamily A): (Larval:Day 5, RNA in situ) PMID:12151636
- rab27a (RAB27A, member RAS oncogene family): (Hatching:Long-pec, RNA in situ) PMID:26420894; (Pharyngula:Prim-5, RNA in situ) PMID:26420894
- fgfrl1a (fibroblast growth factor receptor like 1a): (Hatching:Long-pec, RNA in situ) PMID:17011755
- fosl2 (FOS like 2, AP-1 transcription factor subunit): (Larval:Day 4, RNA in situ) PMID:36077499
- gata3 (GATA binding protein 3): (Pharyngula:Prim-5, RNA in situ) PMID:36551976; (Pharyngula:Prim-5, RNA in situ) PMID:23160512
- il17rd (interleukin 17 receptor D): (Pharyngula:Prim-25, RNA in situ); (Pharyngula:Prim-15, RNA in situ)
- agr2 (anterior gradient 2): (Larval:Protruding-mouth, RNA in situ) PMID:17175205; (Hatching:Long-pec, RNA in situ) PMID:17175205; 3 more
- fndc3a (fibronectin type III domain containing 3A): (Pharyngula:Prim-5, RNA in situ) PMID:31527654
- vgll4l (vestigial like 4 like): (Hatching:Long-pec, RNA in situ) PMID:23559552; (Hatching:Long-pec, RNA in situ); 1 more
- fuca2 (alpha-L-fucosidase 2): (Pharyngula:Prim-15, RNA in situ); (Pharyngula:Prim-25, RNA in situ)
- stc1l (stanniocalcin 1, like): (Pharyngula:Prim-5, RNA in situ) PMID:34666023; (Pharyngula:Prim-15, RNA in situ) PMID:34666023
- hes1 (hes family bHLH transcription factor 1): (Pharyngula:Prim-25, RNA in situ); (Hatching:Long-pec, RNA in situ); 2 more
- ihha (Indian hedgehog signaling molecule a): (Larval:Day 5, RNA in situ) PMID:19123126; (Larval:Protruding-mouth, RNA in situ) PMID:19123126

Further genes annotated to more specific terms (61):
- agr1 (anterior gradient 1)
- bmper (BMP binding endothelial regulator)
- camk2g1 (calcium/calmodulin dependent protein kinase II gamma 1)
- casp3a (caspase 3, apoptosis-related cysteine peptidase a)
- casp9 (caspase 9, apoptosis-related cysteine peptidase)
- caspb (caspase b)
- cd63 (CD63 molecule)
- cdkn1ca (cyclin dependent kinase inhibitor 1Ca)
- cers2a (ceramide synthase 2a)
- cfl1 (cofilin 1)
- cldn3c (claudin 3c)
- cldne (claudin e)
- col27a1a (collagen, type XXVII, alpha 1a)
- ctps1a (CTP synthase 1a)
- dag1 (dystroglycan 1)
- emx1 (empty spiracles homeobox 1)
- fkrp (fukutin related protein)
- fktn (fukutin)
- foxj1a (forkhead box J1a)
- glulb (glutamate-ammonia ligase (glutamine synthase) b)
- icn (ictacalcin)
- id:ibd1152 (id:ibd1152)
- id:ibd5045 (id:ibd5045)
- id:ibd5098 (id:ibd5098)
- iqgap1 (IQ motif containing GTPase activating protein 1)
- irf6 (interferon regulatory factor 6)
- itgb1b.1 (integrin, beta 1b.1)
- khdrbs1a (KH RNA binding domain containing, signal transduction associated 1a)
- kif17 (kinesin family member 17)
- lama1 (laminin subunit alpha 1)
- large1 (LARGE xylosyl- and glucuronyltransferase 1)
- large2 (LARGE xylosyl- and glucuronyltransferase 2)
- litaf (lipopolysaccharide induced TNF factor)
- msx1b (muscle segment homeobox 1b)
- msx2a (muscle segment homeobox 2a)
- msx2b (muscle segment homeobox 2b)
- msx3 (muscle segment homeobox 3)
- myd88 (MYD88 innate immune signal transduction adaptor)
- myh9a (myosin, heavy chain 9a, non-muscle)
- ndrg4 (NDRG family member 4)
- ndst3 (N-deacetylase/N-sulfotransferase (heparan glucosaminyl) 3)
- nfkbiaa (nuclear factor of kappa light polypeptide gene enhancer in B-cells inhibitor, alpha a)
- nfkbiab (nuclear factor of kappa light polypeptide gene enhancer in B-cells inhibitor, alpha b)
- plce1 (phospholipase C, epsilon 1)
- pomt1 (protein-O-mannosyltransferase 1)
- rab11ba (RAB11B, member RAS oncogene family, a)
- rp2 (RP2 activator of ARL3 GTPase)
- rps6ka3a (ribosomal protein S6 kinase A3a)
- s100v2 (S100 calcium binding protein V2)
- soul2 (heme-binding protein soul2)
- st3gal7 (ST3 beta-galactoside alpha-2,3-sialyltransferase 7)
- st6gal2a (ST6 beta-galactosamide alpha-2,6-sialyltranferase 2a)
- st6gal2b (ST6 beta-galactosamide alpha-2,6-sialyltranferase 2b)
- tbx2a (T-box transcription factor 2a)
- trpc6a (transient receptor potential cation channel, subfamily C, member 6a)
- trpm4a (transient receptor potential cation channel, subfamily M, member 4a)
- unc5b (unc-5 netrin receptor B)
- vgll4b (vestigial-like family member 4b)
- vox (ventral homeobox)
- wu:fc23b05 (wu:fc23b05)
- wu:fq20e08
